Tricholoma matsutake: curated Gene Ontology annotations
Source: UniProt-GOA
Evidence codes: ISS sequence or structural similarity

phenylalanine ammonia-lyase activity (molecular function, GO:0045548)
- PAL (Phenylalanine ammonia-lyase): enables, ISS
